GeneRIF Biological Term Annotations
Organism: Homo sapiens
Source: Harmonizome
Statements describing functions of genes distilled from biomedical publications

nmhciib: MYH10, PRKCG
breg: CTLA4, FOXP3, WAS
il4producing: IFNG, IL4, MAF, TNFRSF8
transducting: CTNNB1, VCAN
dba2: HFE, RREB1
cd30interacting: ARNT, RELB, TNFRSF8
cbflassociated: KIT, MIR221, MIR222, RUNX1
populationdependent: ABCA2, TLR9
uropathogens: RNASE6, RNASE7
posthsct: BAALC, WT1
leafy: GSTM1, GSTT1
hsb2: CCNB1, CDK1
pyk2mediated: F2, PAK2, PTK2B
fre: FGF2, IBSP
wisp39: CDKN1A, FKBPL
antisaccade: CHRFAM7A, COMT, MTHFR, NRG1
ccmc: ABCA3, MAF
dismutation: CAT, DUOX2
twisting: APOA1, CHRNA7, ILK, LIMS1
pp2acalpha: PPP1CA, PPP2CA
inductionnuclear: CTNNB1, TCF7L2
histocompatibiility: BTLA, RFX1
ert: ELF3, GBA1, IGF1, MSTN, TGFBR2
corelated: ALOX12, NCR2
betaact: ACTB, H6PD
mtorc2dependent: CRTC2, HDAC3, PRKCB, RHOA, XBP1
cd75s: ST3GAL6, ST6GAL1
nonheartbeating: THBD, VIM
b558: CYBA, CYBB, NCF1C, NCF2, NOX4, S100A8
borderassociated: MAPK1, MAPK3
